abolished astral microtubule anchoring at mitotic spindle pole body
Schizosaccharomyces pombe, PomBase single-locus phenotype annotations

A cell phenotype in which astral microtubule anchoring at the mitotic spindle pole body does not occur.

Identifier: FYPO:0004623
Synonyms: abolished astral microtubule anchoring at mitotic SPB; abolished astral microtubule anchoring at mitotic spindle pole body during vegetative growth; astral microtubule anchoring at mitotic spindle pole body abolished
Parent terms: is a abnormal microtubule cytoskeleton organization

Genes whose perturbation gives this phenotype (2):
- cdc11 (SIN component scaffold protein cdc11): cdc11delta (deletion, microscopy) PMID:11676915
- gfh1 (gamma tubulin complex GCP4 subunit Gfh1): gfh1delta (deletion, microscopy) PMID:15004232
